Disease: primary ciliary dyskinesia 25
Species: Homo sapiens
Database: GenCC gene-disease validity submissions
Identifier: MONDO:0014203

Genes (1):
- DNAAF4 (dynein axonemal assembly factor 4): definitive (autosomal recessive, Ambry Genetics); definitive (autosomal recessive, ClinGen) PMID:19944400 PMID:23715323; definitive (autosomal recessive, G2P) PMID:23872636; strong (autosomal recessive, PanelApp Australia) PMID:23872636
